Organism: Sus scrofa
Source: Gene Ontology annotations
Aspect: biological process
Evidence codes: IBA biological aspect of ancestor

Genes annotated directly (1):
- PSMC3IP (PSMC3 interacting protein): involved in, IBA

GO term: meiotic strand invasion involved in reciprocal meiotic recombination
The cell cycle process in which double strand breaks are formed and repaired through a double Holliday junction intermediate resulting in meiotic recombination. Meiotic recombination is the cell cycle process in which double strand breaks are formed and repaired through a double Holliday junction intermediate.
Identifier: GO:0010774
Parent terms: is a meiotic strand invasion; part of reciprocal meiotic recombination
